Organism: Homo sapiens
Source: Enrichr library DisGeNET
Set type: genes associated with a disease
Resource: https://www.disgenet.org

Genes (28):
TYMP, TMEM106B, GBE1, CSF1R, SQSTM1, GJA1, TMEM165, TREM2, PSEN1, LIPT1, ACADS, KIF1C, PAFAH1B1, ARSA, GRN, VCP, DPYS, GJB1, C9orf72, CHMP2B, RRM2B, LAMB1, CYP7B1, POLG, MTFMT,
ABCD1, FKRP, MAPT

Gene set: Cortical white matter abnormalities seen on MRI
